Set: drd4
Organism: Homo sapiens
Source: Harmonizome dataset GeneRIF Biological Term Annotations
Set type: biological term
Association: gene-biological term associations from literature-supported statements describing functions of genes
Measurement: association by literature curation
dopamine receptor D4. This gene encodes the D4 subtype of the dopamine receptor. The D4 subtype is a G-protein coupled receptor which inhibits adenylyl cyclase. It is a target for drugs which treat schizophrenia and Parkinson disease. Mutations in this gene have been associated with various behavioral phenotypes, including autonomic nervous system dysfunction, attention deficit/hyperactivity disorder, and the personality trait of novelty seeking. This gene contains a polymorphic number (2-10 copies) of tandem 48 nt repeats; the sequence shown contains four repeats. [provided by RefSeq, Jul 2008] (NCBI Entrez Gene Database, 1815)

Genes (21):
MAOA, DRD2, DRD3, FOS, DDC, MAOB, DRD5, HTR2A, IL10, SLC6A3, PDGFRB, COMT, DRD1, TPH1, TFAP2B, AR, DRD4, DBH, GSTM1, SLC6A4, CHRNA4
